mammary gland bud formation
Homo sapiens, Gene Ontology annotations

The morphogenetic process in which a bud forms from the mammary placode. A mammary bud is bulb of epithelial cells that is distinct from the surrounding epidermis.

Identifier: GO:0060615
Parent terms: is a morphogenesis of embryonic epithelium; is a anatomical structure formation involved in morphogenesis; part of mammary gland bud morphogenesis
Aspect: biological process
Evidence codes: ISS sequence or structural similarity

Genes annotated directly (1):
- FGFR2 (fibroblast growth factor receptor 2): involved in, ISS
